# KU 0063794

Organism: Homo sapiens
Source: DSigDB
Evidence: kinase inhibitor profiling, MRC panel

Targets (1):
- RPS6KA5 (ribosomal protein S6 kinase A5): 11.0% of control activity at 10.00uM
